GO term: nephron development
Species: Homo sapiens
Database: Gene Ontology annotations
Description: The process whose specific outcome is the progression of the nephron over time, from its formation to the mature structure. A nephron is the functional unit of the kidney.
Identifier: GO:0072006
Parent terms: is a animal gross anatomical part developmental process; part of kidney development
Child terms with annotated genes: glomerulus development (48); pronephric nephron development (2); nephron epithelium development (79); nephron morphogenesis (44); proximal/distal pattern formation involved in nephron development (5); nephrogenic mesenchyme development (3); metanephric nephron development (29)
Aspect: biological process
Evidence codes: IEA electronic annotation; IMP mutant phenotype; ISS sequence or structural similarity

Genes annotated directly (8):
- DLL1 (delta like canonical Notch ligand 1): involved in, ISS; IEA
- ITGA3 (integrin subunit alpha 3): involved in, IMP PMID:24621570
- JAG1 (jagged canonical Notch ligand 1): involved in, ISS; IEA
- NUP107 (nucleoporin 107): involved in, IMP PMID:30179222
- NUP133 (nucleoporin 133): involved in, IMP PMID:30179222
- NUP160 (nucleoporin 160): involved in, IMP PMID:30179222
- NUP85 (nucleoporin 85): involved in, IMP PMID:30179222
- SIX2 (SIX homeobox 2): involved in, ISS; IEA

Further genes annotated to more specific terms (96):
ACAT1, ACTA2, ANGPT1, ANGPT2, AQP1, AQP11, BASP1, BMP2, BMP4, BMP7, CALB1, CD24, CD34, CITED1, COL4A3, COL4A4, CR1, EDN1, EDNRA, EGR1, ENPEP, FGF1, FGF2, FOXC1, FOXD1,
FOXJ1, GATA3, GDNF, GPC3, GREM1, HES1, HES5, HEYL, HNF1B, HOXA11, HOXD11, HS3ST3A1, HS3ST3B1, IQGAP1, IRX1, IRX2, IRX3, KIF26B, KLF15, KLHL3, LGR4, LHX1, MAGI2, MEF2C, MPV17,
MTSS1, MYC, MYO1E, NOG, NOTCH1, NOTCH2, NOTCH3, NPHS1, NPHS2, NPNT, OSR1, PAX2, PAX8, PDGFB, PDGFRA, PDGFRB, PECAM1, PKD1, PKD2, PLCE1, PODXL, POU3F3, PROM1, PTPRO, SALL1,
SEC61A1, SHH, SIX1, SLC22A1, SLC22A6, SMAD4, SMO, SOX8, SOX9, SULF1, SULF2, TACSTD2, TCF21, TEK, TFAP2B, TMEM59L, UMOD, WNK4, WNT11, WNT7B, WT1
